# psychotic disorder

Organism: Drosophila melanogaster
Source: Alliance of Genome Resources disease annotations
Evidence codes: IEA electronic annotation

A cognitive disorder that involves abnormal thinking and perceptions resulting in a disconnection with reality.

Associated genes (3):
- Gdi (GDP dissociation inhibitor): implicated via orthology, IEA based on GDI1 (Hsa)
- Trhn (Tryptophan hydroxylase neuronal): implicated via orthology, IEA based on TPH2 (Hsa)
- vn (vein): implicated via orthology, IEA based on NRG1 (Hsa)

Further genes annotated to more specific terms (215):
rl, Nrx-IV, toy, HPS4, egg, Irp-1A, CanB2, Snap24, CanB, Hr38, CrebB, CG10621, Syn, Atf-2, HDAC1, GluRIID, ash2, Dysb, CG3491, GlcAT-P, MED15, mth, CG9391, Paics, Fas2,
GluRIIB, uex, 5-HT1A, sgg, Ance-4, Toll-9, Br140, Drice, Nos, GluRIA, InR, Dh44-R2, Egfr, mt:ND4, Decay, CG9550, Rpt4R, Hsc70-1, Neurochondrin, CanA1, Eaat1, Su(var)3-3, GluRIIE, Nmdar1, Pp2B-14D,
FoxP, nudE, S6kII, Kdm5, Nlg3, Rho1, LpR2, Gs2, foxo, Gat, GlcAT-I, Jhedup, Gad1, mbl, Cht7, G9a, Dmtn, HDAC4, mt:ATPase6, Ufd1, Tehao, Lis-1, Spps, Khc, Ance-5,
Rim, LpR1, Appl, mTor, Nrx-1, Grik, Tl, Prosap, Gug, shn, Got2, 14-3-3zeta, krz, Shmt, 5-HT2B, gskt, SerT, Idgf1, nan, if, CG17029, alpha-Man-IIa, Nlg2, Nlg1, Prosbeta6,
aralar1, Pi3K92E, CG32683, Klp68D, nAChRalpha7, Ace, Magi, Idgf4, cpx, Rpt4, da, Cht9, Akt, Ance-2, CG7879, Spn, CanA-14F, Src42A, Ance, CG10417, CG8916, Nct, Bhmt, Gli, Ucp4B,
nAChRalpha5, nAChRalpha6, L, Idgf3, Gs1, SK, Nrg, cn, Idgf5, CG42788, Unc-76, Tbp, Cht10, Est-P, Arr2, Arr1, conu, Acer, Dcp-1, Snap25, CG7560, CkIIalpha, sno, CG31637, CG17027,
Ca-alpha1T, Irp-1B, Arpc1, Plc21C, AstC-R2, KaiR1D, Atg6, Idgf6, Daao1, Sam-S, Ance-3, raskol, CG9389, fw, Idgf2, CG17028, mAChR-A, DAT, Fur1, ATPsyngamma, GluRIB, Nmdar2, CG4757, Cph, Gyf,
Indy, p120ctn, Ca-alpha1D, slgA, Pten, Dh44-R1, Ube3a, 5-HT1B, CG11155, Ank, mGluR, C901, Dsp1, Arp3, hep, CG43658, Cyfip, Daao2, MBD-like, Lcch3, Set1, sro, Tollo, ssp6, per,
clumsy, Ucp4A, Blos1, Ucp4C, CG17026, Ho, Pak, Eaat2, dnc, Vmat, Galphas, Dop2R, Srr, Opa1, opa

Identifier: DOID:2468
Synonyms: brief reactive psychoses; brief reactive psychosis; psychoses; psychosis; psychotic disorders
Parent terms: is a cognitive disorder; is a Schizophrenia Spectrum and Other Psychotic Disorders
Child terms with annotated genes: schizoaffective disorder (2); schizophrenia (169); substance-induced psychosis (60)
